cellular response to platelet-derived growth factor stimulus
Macaca mulatta, Gene Ontology annotations

Any process that results in a change in state or activity of a cell (in terms of movement, secretion, enzyme production, gene expression, etc.) as a result of a platelet-derived growth factor stimulus.

Identifier: GO:0036120
Synonyms: cellular response to PDGF stimulus
Parent terms: is a response to platelet-derived growth factor; is a cellular response to growth factor stimulus
Aspect: biological process
Evidence codes: IEA electronic annotation; ISS sequence or structural similarity

Genes annotated directly (1):
- HYAL1 (hyaluronidase 1): involved in, IEA; ISS

Genes annotated directly: involved in, IEA (9):
CORO1B HAS2 MARS1 MTSS2 PDGFB PDGFRB PDGFRL SYAP1 TLR4
